# gastric cancer drug ressistance

Organism: Homo sapiens
Source: Enrichr library Enrichr Users Contributed Lists 2020
Set type: gene lists contributed by users
Resource: https://maayanlab.cloud/Enrichr

Genes (717):
PPP2R3C, VWA2, PIK3C2B, NOSTRIN, CAPN10, MLPH, CTSB, ARHGAP23, TMEM87A, CSRP1, CLDN7, DUSP23, PIGF, CTSC, ELMO3, IRX3, EXPH5, KITLG, F3, CXCL6, UPK3B, PMAIP1, LDHB, IGFBP6, PARP9,
SLC6A15, COPS3, SLAIN1, PGAP3, ELF3, ANXA2, LRCH2, AKR1C2, AMHR2, KCNN4, IDS, SKP2, CDCP1, GSTM5, PIK3C2G, GJC2, PRKD1, NAPG, POU4F1, ROR1, SEPSECS, IFI27L2, SLC9A2, CRIP1, CHURC1,
SEMA6A, MUC20, MPZL2, HGD, GSTO2, TCAP, CMBL, TRIM15, B2M, LFNG, MYOF, RGS11, GPM6B, CSF2RA, ITPRIPL2, CAMKV, NCF2, SLC26A11, ST6GALNAC3, EMP3, WNT5A, S100A16, NRIP3, CHMP4C, BCL2L1,
IFI27, CYP4F3, SNCA, NDUFAF3, OPLAH, PLEKHO1, BCAT1, GHR, MSLN, FRMD8, ANKRD22, ALG11, MPDZ, SLC16A5, CDC50B, NELL2, PLEKHA6, MOXD1, UNC13D, LAMB3, UGT2B4, FHL1, ERN2, NDP, FERMT1,
GBP1, GSDMD, RPAIN, FSTL1, ALDH3A1, FRMD8P1, IRF9, RBM20, EPB41L3, ST14, SDCBP2, RFTN1, FAT1, PSG7, ATP6V0E2, KRT80, LEMD1, AGTPBP1, TNFRSF10D, EMX2, RASL12, SYNM, VSIG2, ANXA8L1, B3GNT3,
CCDC8, EHF, FZD9, PLA2G10, RDH5, DUSP18, USH1C, ITPRIPL1, SH3RF2, SKIL, PPP2R2B, ITGB4, ANXA3, PHLDA1, KCNB2, HOMER2, NR3C2, DUSP6, FIBCD1, LTBR, RPL19, CHPT1, PLAC8, ADM, SLC35F1,
ERP27, CLCF1, GBP2, MESP1, MYH10, SLFN13, ADAP2, ELOVL5, PSG6, CHAF1B, TBC1D7, KRT19, TSPAN8, LTBP3, MBP, C5AR1, UCHL1, MATK, IRAK3, RSAD2, BRSK1, ZC3H12A, RNF130, DAZ4, COCH,
CENPV, PARP10, CACHD1, CEACAM7, CFH, SV2A, ALDH1A2, FYN, HNMT, ETV6, GSTT1, VTCN1, ELOVL4, NPAS1, FUT2, ALS2CL, EIF1AY, PSG1, ADAM23, GJB3, KLF13, CALB2, VIM, RANBP2, DEAF1,
IFI27L1, GSDMC, MLKL, RAB12, SDC2, RECK, RAC2, RGMB, GALK1, GBP3, ABCC3, TNS3, ITGA3, ITGB5, GATM, ANKRD1, GSTM1, EBF3, HSPA1B, CASP4, PIP4K2A, HOXD10, KRT6C, TRIM16, PIK3IP1,
GPC4, ODAM, VCAN, KIAA1671, GRB7, PRR15L, SLCO1B3, EIF1AX, WNT10A, DHRS3, OAS2, SLC47A2, ALDH3B1, KRABD3, LOXL4, FGF3, PLEKHA4, ARHGAP22, KLK10, HKDC1, A4GALT, POMT1, PMEPA1, INPP4B, GSPT2,
CBS, SLCO1B7, ARAP3, SH3GL3, TMPRSS3, FGF20, ACOT11, DSG3, FOXQ1, CPA4, ZSCAN18, PIGP, SULT2B1, FOXF2, CASP7, LPAR5, FHOD3, ILDR1, WNT11, SERPINB5, ALDH1A1, HBQ1, PTPRM, ZCCHC18, LAD1,
CAPN8, TRIM24, BAMBI, AP1M2, UGT2B7, GPRC5A, MAOB, KCNG1, CLIC3, DCBLD2, ZMYND15, CENPQ, LIN28B, PCDH17, KCNJ8, STMN1, CYB561, EVL, KRT16, RRAS2, RAB25, DENND2D, TRO, MST1R, PRKX,
PTGS1, RASAL1, KRT6B, TNFRSF14, LAMC3, TMEM139, TDO2, F2R, SMAGP, SDR42E1, TUB, TMEM108, PSMB9, RTKN, HERC6, TSHZ3, TBC1D2, KCNK6, KRT23, CGNL1, MX1, GRHL2, TRIM16L, PDZD2, SGCE,
BASP1, NEU4, CADM1, IFFO1, MAPT, TET1, CERCAM, HOXB2, NRCAM, SLCO1B1, MDC1, CD109, GOLT1A, NR1H3, BOK, ANXA2P2, UGT2B28, FSD1, SLIT2, EYA2, TNFRSF19, RAPGEFL1, PINK1, MALL, CAPG,
ANXA9, ZCCHC12, CEACAM5, PRKY, HOXB8, KRTCAP3, PSMB8, RHOU, CRB3, DNAJC12, ERBB2, SLC47A1, RAB17, SERPINA1, TSPAN1, DNAJC18, GAMT, BCL11A, MUC1, MSX1, CCND2, TJP3, MNDA, BEX2, AMPH,
IGFL3, RIMKLB, SCNN1A, PPP3CC, TNFRSF10C, OLR1, PDLIM3, DAZL, AXIN2, TBX1, MX2, IGFBP5, IFI44, TMSB15A, LAMC2, EVPL, ARHGEF10, IGFL2, FERMT2, STAT6, COL9A3, TRIM31, GPSM1, DDX60, IQGAP2,
TMEM170B, DAZ3, TMEM184A, MED1, GNA15, ADAMTSL2, PODXL2, AKR1C3, EFHD1, LY6E, TGFA, IFIT3, DKK1, HAND1, GLDC, CNRIP1, IL1RN, JUNB, TM4SF1, PYHIN1, PLEK2, WASF3, PELI2, CST6, HSH2D,
DENND5A, GJB5, CXCL5, PPP1R1B, PAPSS2, P2RY2, GAS1, TNFSF10, TSPAN18, PHLDB2, FNBP1, S100A4, STOM, UGT2B10, PHLDB1, PLCH2, RPL23, SNHG8, CCDC136, PTK6, S100A9, EML1, LIX1L, HOXA10, ENAH,
SLC43A3, GJA1, S100A3, CAMK1, EPN3, DTNA, LGALS8, BNIP3, SMAD4, LASP1, IRF6, SMAD7, XIST, CLRN3, OAS1, KCNK4, PAQR8, TGFBI, CDC42EP4, STRA6, TSPAN33, DNAJA4, GLA, AGR2, MLLT6,
BEX4, FBN2, SAMD9L, EMP1, DLX1, TSPAN5, SLPI, UGT2B17, MFAP5, TMEM154, MIA, ITGA6, SPRY2, EDAR, SH3GL2, KRT4, DMC1, DOCK11, SGPL1, THBS1, AKR1B1, CCDC106, AHNAK, IGSF9, PABPC4L,
DPP7, PAX6, KCNG3, PALLD, SP100, PCDH1, SDC1, IFIT1, ANXA11, TRPC1, FOLR1, CTSZ, SYTL2, TSTD1, BEX1, MTMR10, PYCARD, SLFN12, SHROOM3, IFIT1B, TNNI2, LAMA1, IFI44L, SLC7A2, KRT13,
PSG9, PSD4, GNB4, BAIAP2L2, CALHM3, RAI14, HS3ST3A1, MOCS1, TACSTD2, GPR35, MMP7, FAM184A, CCDC3, TJP2, RHOD, KLK6, TNNC1, PAXIP1, LIPG, GPX2, SLCO3A1, RPS4X, GSTM2, SALL2, NQO1,
HSPA1A, TNFRSF10A, ELF1, TRIM9, ST3GAL3, AKR1C1, SLFN11, TRPM2, S100A6, SIPA1, POLR3GL, CARD11, HES6, MVP, LYSMD2, ATPAF1, ISL2, TGFBR3, RNF150, SP5, LGR6, STARD3, RAB24, ALDH3B2, MAF,
TSKU, SYT8, PPM1E, RAB7B, ARHGEF6, COL4A6, CDC42EP5, CNTNAP2, JUP, STAT1, FGD1, GPD1L, AKAP13, OAS3, AHNAK2, KCNT1, AP1S2, NNMT, BST2, ANXA8, LCN2, IRX2, ITGB7, DDX43, KRT15,
ZNF185, KCTD14, OASL, SLC30A1, UGT2B11, NOVA1, NOXO1, NIPAL4, UGT1A6, PDPN, CEACAM1, ITGA2, MCOLN2, CEACAM6, STX2, NUDT10, AQP5, ITGB2, ASB9, SLFN12L, EHD1, STC2, ETS2, SFN, UPF3B,
PIP4K2B, MMP28, TMEM125, TUSC3, ACSL5, TMEM45B, FUT2BP, SLC2A1, HS6ST2, SGSM2, KLK1, IGFL4, CDH2, LHX2, CKB, TRIM29, SERPINA3, CREB5, ARL14, CABYR, GXYLT1, ARV1, CCHCR1, PKP3, DAZ2,
MEST, IGDCC3, CAND2, KRT6A, GNPDA2, PIGH, SLC35B4, UBE2C, NINJ2, NT5E, PSG8, NKAP, OSBPL7, COL4A1, CASP5, NUDT11, DACH1, CFB, FAM111A, AKR1C4, VSNL1, PSG3, FOXJ1, BEND4, EZR,
KLK11, QPRT, PROM2, TMC4, BMP4, ARHGDIB, REEP2, FGFR3, MAP1LC3A, SCML2, TNFRSF10B, DOK7, DAZ1, VASN, C1QBP, VASH1, STX12, MRPS33, NTSR1, FGD3, UGT2B15, IL20RA, SUSD2, PDXP, SOX9,
HOXD11, ADCY7, SCEL, KRT17, EFR3A, ARHGEF5, KLK7, PSG4, ADAMTS1, KRT7, DRAM1, TLE4, PRSS8, AFF3, CPE, CADPS, SYT7
